MED26 (mediator complex subunit 26) (part 5 of 5)
Homo sapiens, GTRD 20.06

Method: at least one ChIP-seq meta-cluster of the factor in the promoter, -1000 to +100 bp from the transcription start site

Bound genes, continued:
SHB, SHBG, SHC1, SHC4, SHCBP1, SHF, SHFL, SHISA4, SHISA5, SHISA8, SHKBP1, SHLD1, SHLD2, SHLD3, SHMT1, SHMT2, SHOC1, SHOC2, SHOX2, SHPK, SHPRH, SHQ1, SHROOM3, SHTN1, SIAE,
SIAH1, SIAH2, SIDT1, SIDT2, SIGMAR1, SIK3, SIKE1, SIL1, SIM2, SIMC1, SIN3A, SIN3B, SINHCAF, SIPA1, SIPA1L1, SIPA1L3, SIRAL1, SIRAL2, SIRPA, SIRT1, SIRT2, SIRT3, SIRT4, SIRT5, SIRT6,
SIRT7, SIVA1, SIX1, SIX3, SIX3-AS1, SIX4, SIX5, SKA1, SKA2, SKA3, SKAP1, SKAP2, SKIC2, SKIC3, SKIC8, SKIDA1, SKIL, SKP1, SKP2, SLBP, SLC10A3, SLC10A7, SLC11A2, SLC12A2, SLC12A2-DT,
SLC12A4, SLC12A6, SLC12A7, SLC12A8, SLC12A9, SLC15A4, SLC16A1, SLC16A10, SLC16A13, SLC16A14, SLC16A2, SLC16A3, SLC16A5, SLC16A6, SLC16A7, SLC16A9, SLC17A5, SLC17A7, SLC17A9, SLC18A3, SLC18B1, SLC19A1, SLC19A2, SLC1A1, SLC1A3,
SLC1A4, SLC1A5, SLC20A1, SLC20A2, SLC22A11, SLC22A17, SLC22A23, SLC22A31, SLC22A4, SLC22A5, SLC23A2, SLC24A1, SLC25A1, SLC25A10, SLC25A11, SLC25A12, SLC25A14, SLC25A15, SLC25A16, SLC25A17, SLC25A19, SLC25A21, SLC25A21-AS1, SLC25A23, SLC25A25,
SLC25A26, SLC25A28, SLC25A29, SLC25A3, SLC25A30, SLC25A32, SLC25A33, SLC25A35, SLC25A36, SLC25A37, SLC25A38, SLC25A39, SLC25A4, SLC25A40, SLC25A42, SLC25A43, SLC25A44, SLC25A45, SLC25A46, SLC25A5, SLC25A5-AS1, SLC25A51, SLC25A53, SLC25A6, SLC26A4,
SLC27A1, SLC27A3, SLC27A4, SLC27A5, SLC27A6, SLC28A2-AS1, SLC29A1, SLC29A2, SLC29A3, SLC2A1, SLC2A1-DT, SLC2A10, SLC2A11, SLC2A3, SLC2A4, SLC2A4RG, SLC2A6, SLC2A8, SLC2A9, SLC30A1, SLC30A3, SLC30A5, SLC30A6, SLC30A6-DT, SLC30A7,
SLC30A9, SLC31A1, SLC31A2, SLC33A1, SLC33A2, SLC35A1, SLC35A2, SLC35A3, SLC35A4, SLC35A5, SLC35B1, SLC35B2, SLC35B3, SLC35B4, SLC35C1, SLC35D1, SLC35D2, SLC35E1, SLC35E2B, SLC35E3, SLC35E4, SLC35F2, SLC35F5, SLC35F6, SLC35G1,
SLC35G2, SLC35H1, SLC36A1, SLC36A4, SLC37A1, SLC37A2, SLC37A3, SLC38A1, SLC38A10, SLC38A12, SLC38A2, SLC38A3, SLC38A4-AS1, SLC38A5, SLC38A6, SLC38A7, SLC38A9, SLC39A1, SLC39A10, SLC39A11, SLC39A13, SLC39A14, SLC39A3, SLC39A4, SLC39A6,
SLC39A7, SLC39A8, SLC39A9, SLC3A2, SLC41A1, SLC41A2, SLC41A3, SLC41A3-AS1, SLC43A1, SLC43A2, SLC43A3, SLC44A1, SLC44A2, SLC45A4, SLC46A1, SLC46A3, SLC48A1, SLC49A3, SLC49A4, SLC4A1AP, SLC4A2, SLC4A3, SLC4A8, SLC50A1, SLC52A2,
SLC52A3, SLC5A3, SLC5A6, SLC60A1, SLC60A2, SLC60A2-DT, SLC61A1, SLC66A1, SLC66A2, SLC66A3, SLC67A1, SLC67A2, SLC68A1, SLC6A4, SLC6A6, SLC6A8, SLC71A1, SLC71A2, SLC71A3P, SLC75A1, SLC7A2, SLC7A5, SLC7A5P1, SLC7A6, SLC7A6OS,
SLC7A7, SLC7A8, SLC8A2, SLC8B1, SLC9A1, SLC9A2, SLC9A3-OT1, SLC9A5, SLC9A6, SLC9A7, SLC9A8, SLC9B1, SLC9B2, SLC9D1, SLCO2A1, SLCO3A1, SLCO4A1, SLF1, SLF2, SLFN5, SLIRP, SLIRP-OT1, SLK, SLMAP, SLTM,
SLU7, SLX4, SLX4IP, SLX9, SMAD1, SMAD2, SMAD3, SMAD4, SMAD5, SMAD6, SMAD7, SMAD9, SMAGP, SMAP1, SMAP2, SMARCA2, SMARCA4, SMARCAD1, SMARCAD1-DT, SMARCAL1, SMARCC1, SMARCC2, SMARCD1, SMARCD2, SMARCD3,
SMARCE1, SMASR, SMC1A, SMC1B, SMC2, SMC3, SMC4, SMC5, SMC6, SMCHD1, SMCO4, SMCR8, SMDT1, SMG1, SMG1P1, SMG1P3, SMG1P5, SMG5, SMG6, SMG7, SMG7-AS1, SMG8, SMG9, SMIM10L2A, SMIM12,
SMIM13, SMIM15, SMIM19, SMIM2-AS1, SMIM20, SMIM26, SMIM29, SMIM30, SMIM7, SMKR1, SMN2, SMNDC1, SMOX, SMPD2, SMPD4, SMPD4BP, SMPD4P1, SMPDL3B, SMS, SMTN, SMU1, SMUG1, SMURF1, SMURF2, SMYD3,
SMYD4, SMYD5, SNAI1, SNAI3-AS1, SNAP23, SNAP29, SNAP47, SNAPC1, SNAPC2, SNAPC3, SNAPC4, SNAPIN, SNCA, SNCG, SND1, SNED1, SNF8, SNHG1, SNHG10, SNHG11, SNHG12, SNHG15, SNHG16, SNHG17, SNHG19,
SNHG20, SNHG21, SNHG25, SNHG26, SNHG29, SNHG3, SNHG31, SNHG32, SNHG33, SNHG4, SNHG5, SNHG7, SNHG8, SNN, SNORA13, SNORA14B, SNORA16A, SNORA21, SNORA24, SNORA26, SNORA50C, SNORA57, SNORA68, SNORA78, SNORA7A,
SNORA84, SNORD101, SNORD104, SNORD118, SNORD12C, SNORD13, SNORD15A, SNORD1C, SNORD24, SNORD25, SNORD26, SNORD27, SNORD3D, SNORD3J, SNORD42B, SNORD43, SNORD45C, SNORD46, SNORD48, SNORD49A, SNORD54, SNORD55, SNORD58A, SNORD58B, SNORD59A,
SNORD60, SNORD84, SNORD93, SNORD95, SNPH, SNRK, SNRNP200, SNRNP25, SNRNP27, SNRNP35, SNRNP40, SNRNP48, SNRNP70, SNRPA, SNRPA1, SNRPA1-DT, SNRPB, SNRPB2, SNRPC, SNRPD1, SNRPD2, SNRPD3, SNRPE, SNRPF, SNRPF-DT,
SNRPG, SNTB1, SNTB2, SNU13, SNUPN, SNX1, SNX10, SNX11, SNX12, SNX13, SNX14, SNX16, SNX17, SNX18, SNX19, SNX2, SNX21, SNX22, SNX24, SNX25, SNX27, SNX29, SNX3, SNX30, SNX30-DT,
SNX33, SNX5, SNX6, SNX7, SNX8, SOAT1, SOCS1, SOCS2, SOCS2-AS1, SOCS3, SOCS3-DT, SOCS4, SOCS5, SOCS6, SOCS7, SOD1, SOD2, SON, SORBS1, SORBS3, SORD, SORL1, SOS1, SOS2, SOWAHB,
SOWAHC, SOX12, SOX13, SOX18, SOX2-OT, SOX6, SOX8, SOX9, SOX9-AS1, SP1, SP100, SP110, SP140L, SP2, SP3, SP4, SP5, SP6, SP8, SPA17, SPACA5, SPACA6, SPACA9, SPAG1, SPAG17,
SPAG4, SPAG5, SPAG7, SPAG9, SPARC, SPAST, SPATA1, SPATA13, SPATA17, SPATA2, SPATA20, SPATA24, SPATA2L, SPATA33, SPATA4, SPATA41, SPATA6, SPATA6L, SPATS2, SPATS2L, SPC24, SPC25, SPCS1, SPCS2, SPCS3,
SPCS3-AS1, SPDL1, SPECC1, SPECC1L, SPECC1L-ADORA2A, SPEF1, SPEN, SPESP1, SPG11, SPHK1, SPHK2, SPICE1, SPIDR, SPIN1, SPIN2B, SPIN3, SPIN4, SPINK2, SPINT1, SPINT1-AS1, SPINT2, SPIRE1, SPIRE2, SPMAP2L, SPMIP3,
SPMIP4, SPNS1, SPOCD1, SPOP, SPOPL, SPOUT1, SPP1, SPPL2A, SPPL2B, SPPL3, SPR, SPRED1, SPRED2, SPRED3, SPRING1, SPRTN, SPRY2, SPRY4, SPRYD3, SPRYD4, SPRYD7, SPSB1, SPSB3, SPSB4, SPTAN1,
SPTB, SPTBN1, SPTBN4, SPTLC1, SPTLC2, SPTSSB, SPTY2D1, SQLE, SQLE-DT, SQOR, SQSTM1, SRA1, SRC, SRCAP, SRCIN1, SRD5A1, SRD5A3, SRD5A3-AS1, SREBF1, SREBF2, SREK1, SREK1IP1, SRFBP1, SRGAP1, SRGAP2,
SRGAP2B, SRGAP3, SRI, SRM, SRP14, SRP14-DT, SRP19, SRP54, SRP68, SRP72, SRP9, SRPK1, SRPK2, SRPRA, SRPRB, SRPX2, SRR, SRRD, SRRM1, SRRM2, SRRM2-AS1, SRRM3, SRRM5, SRRT, SRSF1,
SRSF10, SRSF11, SRSF2, SRSF3, SRSF4, SRSF5, SRSF6, SRSF7, SRSF8, SRSF9, SRXN1, SS18, SS18L1, SS18L2, SSB, SSBP1, SSBP2, SSBP3, SSBP4, SSC4D, SSH1, SSH2, SSH3, SSNA1, SSR1,
SSR2, SSR3, SSR4, SSR4P1, SSRP1, SSU72, SSU72-AS1, SSX2IP, ST13, ST20, ST20-MTHFS, ST3GAL1, ST3GAL2, ST3GAL3, ST3GAL4, ST3GAL6, ST6GALNAC3, ST6GALNAC4, ST7-OT4, ST7L, STAG1, STAG1-DT, STAG2, STAG3, STAG3L3,
STAG3L4, STAG3L5P, STAM, STAM-DT, STAM2, STAMBP, STAP2, STARD10, STARD13, STARD3, STARD3NL, STARD4, STARD5, STARD6, STARD7, STARD8, STARD9, STAT1, STAT2, STAT3, STAT4-AS1, STAT5A, STAT5B, STAT6, STAU1,
STAU2, STC2, STEAP1, STEAP2, STEAP2-AS1, STEAP3, STEEP1, STIL, STIM1, STIM2, STIM2-AS1, STING1, STIP1, STK11, STK11IP, STK16, STK17A, STK17B, STK25, STK26, STK3, STK32A, STK32C, STK35, STK36,
STK38, STK38L, STK4, STK4-DT, STK40, STKLD1, STMN1, STMN3, STMP1, STN1, STOM, STOML1, STOML2, STON2, STOX1, STPG1, STPG2, STPG4, STRADA, STRAP, STRIP1, STRIP2, STRN, STRN3, STRN4,
STT3A, STT3A-AS1, STT3B, STUM, STX10, STX11, STX12, STX16, STX16-NPEPL1, STX17, STX18, STX18-AS1, STX1A, STX1B, STX2, STX3, STX5, STX5-DT, STX6, STX7, STX8, STXBP1, STXBP2, STXBP3, STXBP4,
STXBP5, STYXL1, SUB1, SUCLA2, SUCLA2-AS1, SUCLG1, SUCLG2-DT, SUCO, SUDS3, SUFU, SUGCT, SUGP1, SUGP2, SUGT1, SUGT1-DT, SUGT1P1, SUGT1P3, SUGT1P4-STRA6LP, SUGT1P4-STRA6LP-CCDC180, SULT1A1, SULT1A2, SULT2B1, SULT6B1, SUMF2, SUMO1,
SUMO2, SUMO3, SUN1, SUN2, SUN3, SUPT16H, SUPT20H, SUPT3H, SUPT4H1, SUPT5H, SUPT6H, SUPT7L, SUPV3L1, SURF1, SURF2, SURF4, SURF6, SUSD1, SUSD3, SUV39H2, SUZ12, SV2B, SVBP, SVIL-AS1, SVIP,
SWAP70, SWI5, SWSAP1, SWT1, SYAP1, SYBU, SYCE2, SYCE3, SYCP2L, SYDE1, SYDE2, SYF2, SYMPK, SYN1, SYNC, SYNCRIP, SYNE1, SYNE4, SYNGAP1, SYNGR2, SYNGR3, SYNGR4, SYNJ1, SYNJ2, SYNJ2BP,
SYNJ2BP-COX16, SYNM, SYNPO2, SYNRG, SYP, SYPL1, SYS1, SYS1-DBNDD2, SYT1, SYT12, SYT3, SYT5, SYT7, SYTL1, SYTL2, SYVN1, SZRD1, SZT2, TAB1, TAB2, TAB3, TACC1, TACC2, TACC3, TACO1,
TADA2A, TADA2B, TADA3, TAF1, TAF10, TAF11, TAF12, TAF15, TAF1A, TAF1A-AS1, TAF1B, TAF1C, TAF1D, TAF2, TAF3, TAF4, TAF4B, TAF5, TAF5L, TAF6, TAF6L, TAF7, TAF8, TAF9, TAF9B,
TAFA2, TAFAZZIN, TAGAP-AS1, TAGLN2, TALDO1, TAMM41, TANC1, TANGO2, TANGO6, TANK, TAOK1, TAOK2, TAOK3, TAP1, TAP2, TAPBP, TAPBPL, TAPT1, TAPT1-AS1, TARBP1, TARBP2, TARDBP, TARS1, TARS2, TARS3,
TAS1R1, TASOR, TASOR2, TASP1, TAT-AS1, TATDN1, TATDN2, TATDN3, TAX1BP1, TAX1BP1-AS1, TAX1BP3, TBC1D1, TBC1D10A, TBC1D10B, TBC1D12, TBC1D13, TBC1D14, TBC1D15, TBC1D16, TBC1D17, TBC1D19, TBC1D2, TBC1D20, TBC1D22A, TBC1D22B,
TBC1D24, TBC1D25, TBC1D30, TBC1D31, TBC1D32, TBC1D4, TBC1D5, TBC1D8, TBC1D8-AS1, TBC1D8B, TBC1D9, TBC1D9B, TBCA, TBCB, TBCC, TBCCD1, TBCD, TBCEL, TBCK, TBK1, TBKBP1, TBL1X, TBL1XR1, TBL2, TBL3,
TBP, TBPL1, TBX18, TBX21, TBX3, TBXA2R, TBXAS1, TCAF1, TCAIM, TCAP, TCEA1, TCEA2, TCEAL4, TCEAL9, TCEANC, TCEANC2, TCERG1, TCF12, TCF19, TCF20, TCF25, TCF3, TCF4, TCF7, TCF7L1,
TCF7L2, TCFL5, TCHP, TCIRG1, TCN2, TCOF1, TCP1, TCP11L1, TCTA, TCTN1, TCTN3, TDG, TDP1, TDP2, TDRD3, TDRKH, TDRKH-AS1, TEAD1, TEAD2, TEAD3, TEAD4, TEC, TECPR1, TECPR2, TECR,
TEDC1, TEDC2, TEF, TEFM, TELO2, Telomerase-vert, TEN1, TEN1-CDK3, TENT2, TENT4A, TENT4B, TENT5A, TENT5B, TENT5C-DT, TENT5D, TEP1, TEPSIN, TERC, TERF1, TERF2, TERT, TES, TESC, TESK1, TESK2,
TESMIN, TET1, TET2, TEX10, TEX14, TEX19, TEX2, TEX22, TEX261, TEX264, TEX30, TEX38, TEX9, TFAM, TFAP2A, TFAP2C, TFAP2E, TFB1M, TFB2M, TFCP2, TFCP2L1, TFDP1, TFDP2, TFE3, TFG,
TFIP11, TFIP11-DT, TFPI, TFPT, TFR2, TFRC, TGDS, TGFA, TGFB1, TGFB1I1, TGFB3, TGFBR3, TGFBR3L, TGFBRAP1, TGIF1, TGIF2, TGIF2-RAB5IF, TGOLN2, TGS1, THADA, THAP1, THAP10, THAP11, THAP12, THAP2,
THAP3, THAP4, THAP5, THAP6, THAP7, THAP7-AS1, THAP8, THAP9, THAP9-AS1, THBS1, THBS3, THBS3-AS1, THBS4, THEM4, THEM6, THEMIS2, THOC1, THOC2, THOC3, THOC5, THOC7, THOP1, THRAP3, THRB, THTPA,
THUMPD1, THUMPD2, THUMPD3, THUMPD3-AS1, THYN1, TIA1, TIAL1, TIAM1, TIAM1-AS1, TICAM1, TICRR, TIFA, TIGAR, TIGD1, TIGD3, TIGD4, TIGD5, TIGD6, TIGD7, TIMCC, TIMM10, TIMM10B, TIMM13, TIMM17A, TIMM17B,
TIMM21, TIMM22, TIMM23, TIMM23B, TIMM29, TIMM44, TIMM50, TIMM8A, TIMM8B, TIMM9, TIMMDC1, TIMP1, TIMP2, TIMP3, TINCR, TINF2, TIPARP, TIPE1, TIPIN, TIPRL, TIRAP, TIRAP-AS1, TJAP1, TJP1, TJP2,
TJP3, TK1, TK2, TKFC, TKT, TLCD1, TLCD2, TLCD3A, TLCD3B, TLCD4, TLCD4-RWDD3, TLCD5, TLDC2, TLE1, TLE1-DT, TLE2, TLE3, TLE5, TLK1, TLK2, TLL2, TLN2, TLNRD1, TLR1, TLR5,
TLR6, TLX3, TM2D1, TM2D2, TM2D3, TM4SF1, TM4SF1-AS1, TM4SF19-AS1, TM7SF2, TM7SF3, TM9SF1, TM9SF2, TM9SF3, TM9SF4, TMA16, TMA7, TMBIM1, TMBIM4, TMBIM6, TMC1, TMC5, TMC6, TMC7, TMCC1, TMCC1-DT,
TMCC2, TMCO1, TMCO4, TMCO6, TMED1, TMED10, TMED2, TMED3, TMED4, TMED5, TMED7, TMED7-TICAM2, TMED8, TMED9, TMEM101, TMEM105, TMEM106A, TMEM106B, TMEM107, TMEM109-DT, TMEM11, TMEM11-DT, TMEM116, TMEM117, TMEM120A,
TMEM120B, TMEM121, TMEM123, TMEM123-DT, TMEM126A, TMEM126B, TMEM127, TMEM128, TMEM129, TMEM131, TMEM131L, TMEM132A, TMEM132E-DT, TMEM134, TMEM135, TMEM138, TMEM141, TMEM143, TMEM144, TMEM145, TMEM147, TMEM147-AS1, TMEM14A, TMEM14B, TMEM14B-DT,
TMEM14C, TMEM150A, TMEM158, TMEM161A, TMEM161B, TMEM161B-DT, TMEM164, TMEM165, TMEM167A, TMEM167B, TMEM167B-DT, TMEM168, TMEM17, TMEM170A, TMEM171, TMEM175, TMEM177, TMEM179B, TMEM18, TMEM18-DT, TMEM182, TMEM183A, TMEM184A, TMEM184B, TMEM184C,
TMEM185B, TMEM186, TMEM187, TMEM191A, TMEM192, TMEM198, TMEM198B, TMEM200A, TMEM200B, TMEM203, TMEM205, TMEM208, TMEM209, TMEM214, TMEM216, TMEM217, TMEM218, TMEM219, TMEM221, TMEM222, TMEM223, TMEM230, TMEM232, TMEM234, TMEM237,
TMEM238, TMEM242, TMEM243, TMEM248, TMEM25, TMEM250, TMEM253, TMEM254, TMEM255B, TMEM256, TMEM258, TMEM259, TMEM260, TMEM263, TMEM263-DT, TMEM266, TMEM267, TMEM268, TMEM272, TMEM30A-DT, TMEM33, TMEM35B, TMEM37, TMEM39A, TMEM39B,
TMEM40, TMEM41A, TMEM41B, TMEM42, TMEM43, TMEM45A, TMEM50A, TMEM50B, TMEM51, TMEM51-AS1, TMEM52, TMEM54, TMEM59, TMEM59L, TMEM60, TMEM62, TMEM63B, TMEM64, TMEM67, TMEM68, TMEM69, TMEM70, TMEM79, TMEM80, TMEM86A,
TMEM87A, TMEM87B, TMEM8B, TMEM91, TMEM92, TMEM94, TMEM97, TMEM98, TMEM9B, TMF1, TMLHE, TMOD1, TMOD3, TMPO, TMPO-AS1, TMPOP2, TMPPE, TMSB10, TMSB15A, TMSB15B, TMSB4X, TMT1B, TMTC3, TMTC4, TMUB2,
TMX1, TMX2, TMX2-CTNND1, TMX3, TMX4, TNFAIP1, TNFAIP2, TNFAIP3, TNFAIP8, TNFRSF10A, TNFRSF10A-DT, TNFRSF10B, TNFRSF10C, TNFRSF12A, TNFRSF19, TNFRSF1A, TNFRSF21, TNFRSF8, TNFSF9, TNIK, TNIP1, TNIP2, TNK1, TNK2, TNKS,
TNKS2, TNKS2-DT, TNNC2, TNNI3, TNNT1, TNPO1, TNPO2, TNPO3, TNRC18, TNRC6A, TNRC6B, TNRC6C, TNS2, TNS2-AS1, TNS3, TOB1, TOB1-AS1, TOB2, TOE1, TOGARAM1, TOLLIP, TOM1, TOM1L1, TOM1L2, TOMM20,
TOMM20L, TOMM22, TOMM40, TOMM40L, TOMM5, TOMM6, TOMM7, TOMM70, TONSL, TOP1, TOP1MT, TOP2A, TOP2B, TOP3A, TOP3B, TOP6BL, TOPBP1, TOPORS, TOR1A, TOR1AIP1, TOR1AIP2, TOR1B, TOR2A, TOR3A, TOX,
TOX-DT, TOX2, TOX4, TP53, TP53BP1, TP53BP2, TP53I13, TP53INP1, TP53INP2, TP53RK, TP53TG5, TP73, TPBG, TPCN1, TPCN2, TPD52, TPD52L1, TPD52L2, TPGS1, TPGS2, TPI1, TPI1P2, TPK1, TPM1, TPM2,
TPM3, TPM3P9, TPM4, TPMT, TPP1, TPP2, TPPP, TPR, TPRA1, TPRKB, TPRN, TPST1, TPST2, TPT1, TPTEP1, TPX2, TRA2A, TRA2B, TRABD, TRABD-AS1, TRABD2B, TRADD, TRAF1, TRAF2, TRAF3,
TRAF3IP2, TRAF3IP2-AS1, TRAF4, TRAF6, TRAF7, TRAFD1, TRAIP, TRAK1, TRAM1, TRAM2, TRAM2-AS1, TRANK1, TRAP1, TRAPPC1, TRAPPC10, TRAPPC11, TRAPPC12, TRAPPC13, TRAPPC14, TRAPPC2, TRAPPC2B, TRAPPC2L, TRAPPC3, TRAPPC4, TRAPPC5,
TRAPPC6A, TRAPPC6B, TRAPPC8, TRAPPC9, TRCR1, TRDMT1, TRERF1, TREX1, TREX2, TRIAP1, TRIB1, TRIB3, TRIM11, TRIM13, TRIM14, TRIM15, TRIM16, TRIM2, TRIM21, TRIM23, TRIM24, TRIM25, TRIM26, TRIM27, TRIM28,
TRIM3, TRIM32, TRIM35, TRIM37, TRIM38, TRIM39, TRIM4, TRIM41, TRIM45, TRIM46, TRIM47, TRIM52, TRIM56, TRIM59, TRIM6, TRIM6-TRIM34, TRIM62, TRIM65, TRIM68, TRIM69, TRIM7, TRIM72, TRIM8, TRIM9, TRIO,
TRIOBP, TRIP10, TRIP11, TRIP12, TRIP13, TRIP4, TRIP6, TRIQK, TRIR, TRIT1, TRMO, TRMT1, TRMT10B, TRMT10C, TRMT11, TRMT112, TRMT13, TRMT1L, TRMT2A, TRMT44, TRMT5, TRMT6, TRMT61A, TRMT61B, TRMU,
TRNAU1AP, TRNP1, TRNT1, TROAP, TRPC1, TRPC4AP, TRPM2, TRPM4, TRPM7, TRPT1, TRPV2, TRPV3, TRUB1, TRUB2, TSACC, TSC1, TSC2, TSC22D1, TSC22D1-AS1, TSC22D2, TSC22D3, TSC22D4, TSEN15, TSEN2, TSEN34,
TSEN54, TSFM, TSG101, TSGA10, TSHR, TSKU, TSKU-AS1, TSLIG1, TSLIG2, TSLIG3B, TSLIG3C, TSN, TSNARE1, TSNAX, TSNAX-DISC1, TSNAX-DT, TSNAXIP1, TSPAN10, TSPAN12, TSPAN14, TSPAN15, TSPAN17, TSPAN19, TSPAN3, TSPAN4,
TSPAN6, TSPAN9, TSPO, TSPOAP1-AS1, TSPYL1, TSPYL2, TSR1, TSR2, TSR3, TSSC4, TSSK6, TST, TSTD1, TSTD2, TSTD3, TTBK1, TTBK2, TTC13, TTC14, TTC14-DT, TTC16, TTC17, TTC19, TTC21A, TTC21B,
TTC22, TTC23, TTC27, TTC28-AS1, TTC3, TTC31, TTC32, TTC36-AS1, TTC38, TTC39A, TTC39B, TTC39C, TTC4, TTC41P, TTC5, TTC7A, TTC8, TTC9C, TTF1, TTF2, TTI1, TTI2, TTK, TTL, TTLL1,
TTLL11, TTLL12, TTLL13, TTLL3, TTLL4, TTLL5, TTLL6, TTLL7, TTLL9, TTPA, TTPAL, TTYH1, TTYH2, TTYH3, TUBA1A, TUBA1B, TUBA1C, TUBA4A, TUBB2A, TUBB3, TUBB4A, TUBB4B, TUBB6, TUBB8, TUBD1,
TUBE1, TUBG1, TUBG2, TUBGCP2, TUBGCP3, TUBGCP4, TUBGCP5, TUBGCP6, TUFM, TUFT1, TULP3, TULP4, TUSC2, TUT1, TUT4, TUT7, TVP23B, TVP23C, TVP23C-CDRT4, TWF1, TWF2, TWF2-DT, TWIST1, TWNK, TXLNA,
TXLNG, TXN, TXN2, TXNDC11, TXNDC12, TXNDC15, TXNDC17, TXNDC5, TXNDC9, TXNIP, TXNL1, TXNL4A, TXNL4B, TXNRD1, TXNRD2, TXNRD3, TYK2, TYMP, TYMS, TYRO3, TYSND1, TYW1, TYW1B, TYW2, TYW3,
TYW5, TZMP1, U2AF1L4, U2AF2, U2SURP, U2SURP-AS1, UACA, UAP1, UAP1L1, UBA1, UBA2, UBA3, UBA5, UBA52, UBA6, UBA6-DT, UBAC1, UBAC2, UBAC2-AS1, UBALD1, UBAP1, UBAP2, UBAP2L, UBB, UBC,
UBE2A, UBE2B, UBE2C, UBE2D1, UBE2D2, UBE2D3, UBE2D4, UBE2E1, UBE2E2, UBE2E2-DT, UBE2E3, UBE2G1, UBE2G2, UBE2H, UBE2I, UBE2J1, UBE2J2, UBE2K, UBE2L3, UBE2L5, UBE2M, UBE2N, UBE2O, UBE2Q1, UBE2Q2,
UBE2Q2P1, UBE2R2, UBE2S, UBE2T, UBE2V1, UBE2V2, UBE2W, UBE2Z, UBE3A, UBE3B, UBE3C, UBE4B, UBFD1, UBIAD1, UBL4A, UBL5, UBL7, UBL7-DT, UBLCP1, UBN1, UBN2, UBOX5, UBP1, UBQLN1, UBQLN1-AS1,
UBQLN2, UBQLN4, UBR1, UBR3, UBR4, UBR5, UBR7, UBTD1, UBTF, UBXN1, UBXN11, UBXN2A, UBXN2B, UBXN4, UBXN6, UBXN7, UBXN7-AS1, UBXN8, UCHL3, UCHL5, UCK1, UCKL1, UEVLD, UFC1, UFD1,
UFD1-AS1, UFL1, UFM1, UFSP1, UFSP2, UGCG, UGDH, UGDH-AS1, UGGT1, UGP2, UHMK1, UHRF1, UHRF2, UIMC1, ULBP3, ULK1, ULK3, ULK4, UMAD1, UMPS, UNC119, UNC119B, UNC13A, UNC13B, UNC13D,
UNC45A, UNC50, UNC5A, UNC5B, UNC79, UNC93B1, UNG, UNK, UNKL, UNKL-AS1, UPF1, UPF2, UPF3A, UPF3B, UPP2, UPRT, UQCC1, UQCC2, UQCC3, UQCC4, UQCC5, UQCC6, UQCR10, UQCR11, UQCRB,
UQCRB-AS1, UQCRC1, UQCRC2, UQCRFS1-DT, UQCRH, UQCRQ, URB1, URB2, URGCP, URGCP-MRPS24, URI1, URM1, UROS, USB1, USE1, USF1, USF2, USH1C, USHBP1, USO1, USP1, USP10, USP11, USP12, USP13,
USP14, USP15, USP16, USP18, USP19, USP2, USP2-AS1, USP20, USP21, USP22, USP24, USP25, USP27X, USP27X-DT, USP28, USP3, USP3-AS1, USP30, USP31, USP32, USP33, USP34, USP34-DT, USP35, USP36,
USP37, USP38, USP38-DT, USP39, USP4, USP40, USP42, USP43, USP45, USP46, USP46-DT, USP47, USP48, USP5, USP53, USP54, USP6NL, USP7, USP8, USP9X, USPL1, UTP11, UTP14A, UTP15, UTP20,
UTP25, UTP3, UTP4, UTP6, UTRN, UTS2B, UVSSA, UXS1, UXT, UXT-AS1, VAC14, VAMP1, VAMP2, VAMP3, VAMP4, VAMP7, VAMP8, VANGL1, VAPA, VAPB, VARS1, VARS2, VASH1, VASH2, VASN,
VASP, VAT1, Vault-3, VAV1, VAV2, VAX2, VBP1, VCAN, VCF2, VCL, VCP, VCPIP1, VCPKMT, VDAC1, VDAC2, VDAC3, VDR, VEGFA, VEPH1, VEZF1, VEZT, VGLL4, VHL, VILL, VIM,
VIM-AS1, VIPAS39, VIPR1, VIRMA-DT, VKORC1, VKORC1L1, VLDLR, VLDLR-AS1, VMA12, VMA21, VMA22, VMAC, VMP1, VOPP1, VPS11, VPS13A, VPS13B, VPS13B-DT, VPS13D, VPS16, VPS18, VPS25, VPS26A, VPS26B, VPS26C,
VPS28, VPS29, VPS33A, VPS33B, VPS33B-DT, VPS35, VPS36, VPS37A, VPS37B, VPS37C, VPS37D, VPS39, VPS41, VPS45, VPS4A, VPS4B, VPS50, VPS51, VPS52, VPS53, VPS54, VPS72, VPS8, VPS9D1, VPS9D1-AS1,
VRK1, VRK2, VRK3, VRTN, VSIG10, VSIG10L, VSIR, VTA1, VTI1A, VTI1B, VTRNA1-1, VTRNA1-2, VTRNA2-1, VWA1, VWA5A, VWA5B2, VWA7, VWA8, VWA8-AS1, VWCE, VWDE, WAC, WAPL, WAPL-DT, WARS1,
WARS2, WARS2-AS1, WAS, WASF1, WASF2, WASHC2A, WASHC2C, WASHC2FP, WASHC4, WASHC5, WASL, WASL-DT, WBP1, WBP11, WBP2, WBP4, WDCP, WDFY1, WDFY2, WDFY3, WDFY3-AS2, WDHD1, WDPCP, WDR1, WDR11,
WDR11-DT, WDR12, WDR13, WDR18, WDR19, WDR20, WDR24, WDR25, WDR26, WDR27, WDR3, WDR31, WDR33, WDR35, WDR35-DT, WDR36, WDR37, WDR38, WDR4, WDR41, WDR43, WDR44, WDR45, WDR45B, WDR46,
WDR47, WDR48, WDR5, WDR53, WDR54, WDR55, WDR59, WDR5B, WDR5B-DT, WDR6, WDR62, WDR7, WDR70, WDR73, WDR74, WDR75, WDR76, WDR77, WDR81, WDR82, WDR83, WDR83OS, WDR87, WDR89, WDR90,
WDR91, WDSUB1, WEE1, WEE2-AS1, WFDC3, WFS1, WHAMM, WHSC1L2P, WIPF2, WIPI1, WIPI2, WIZ, WNK1, WNK2, WNT10A, WNT10B, WNT11, WNT16, WNT2B, WNT4, WNT7B, WNT9A, WRAP53, WRAP73, WRNIP1,
WSB1, WSB2, WTAP, WTIP, WWC2, WWC2-AS2, WWC3, WWOX, WWP1, WWP2, WWTR1, WWTR1-AS1, XAB2, XBP1, XIAP, XKR5, XKR6, XKR9, XNDC1N, XPA, XPC, XPNPEP1, XPNPEP3, XPO1, XPO4,
XPO5, XPO6, XPO7, XPOT, XPOTP1, XPR1, XRCC1, XRCC2, XRCC3, XRCC4, XRCC5, XRCC6, XRN1, XRN2, XRRA1, XTBD1, XXYLT1, XYLB, XYLT2, YAE1, YAE1-DT, YAF2, YAP1, YAP1-DT, YARS1,
YARS2, YBEY, YBX1, YBX2, YBX3, YDJC, YEATS2, YEATS4, YES1, YIF1A, YIF1B, YIPF1, YIPF2, YIPF3, YIPF4, YIPF5, YIPF6, YIPF7, YJU2, YJU2B, YKT6, YLPM1, YME1L1, YOD1, YPEL3,
YPEL3-DT, YPEL4, YPEL5, YRDC, YTHDC1, YTHDC2, YTHDF1, YTHDF2, YTHDF3, YWHAB, YWHAE, YWHAH, YWHAQ, YWHAZ, YY1, YY1AP1, Y_RNA, Z93241.1, Z93930.2, Z94721.1, Z95114.4, Z98752.4, Z99572.1, Z99774.1, Z99943.1,
ZAR1L, ZBED1, ZBED11, ZBED2, ZBED3, ZBED3-AS1, ZBED4, ZBED6, ZBED8, ZBED8L, ZBTB1, ZBTB10, ZBTB11, ZBTB12, ZBTB14, ZBTB17, ZBTB18, ZBTB2, ZBTB20, ZBTB21, ZBTB24, ZBTB25, ZBTB26, ZBTB3, ZBTB34,
ZBTB35, ZBTB37, ZBTB38, ZBTB39, ZBTB4, ZBTB40, ZBTB43, ZBTB44, ZBTB44-DT, ZBTB45, ZBTB47, ZBTB48, ZBTB49, ZBTB5, ZBTB6, ZBTB7A, ZBTB7B, ZBTB8A, ZBTB9, ZC2HC1A, ZC2HC1C, ZC3H10, ZC3H11A, ZC3H12A, ZC3H12C,
ZC3H13, ZC3H14, ZC3H15, ZC3H18, ZC3H3, ZC3H4, ZC3H6, ZC3H7A, ZC3H7B, ZC3H8, ZC3HAV1, ZC3HAV1L, ZC3HC1, ZC4H2, ZCCHC10, ZCCHC17, ZCCHC2, ZCCHC24, ZCCHC4, ZCCHC7, ZCCHC8, ZCCHC9, ZCRB1, ZCWPW1, ZCWPW2,
ZDHHC1, ZDHHC12, ZDHHC13, ZDHHC14, ZDHHC16, ZDHHC17, ZDHHC18, ZDHHC2, ZDHHC20, ZDHHC21, ZDHHC23, ZDHHC24, ZDHHC3, ZDHHC4, ZDHHC5, ZDHHC6, ZDHHC7, ZDHHC8BP, ZEB1, ZEB1-AS1, ZER1, ZFAND1, ZFAND2A, ZFAND2A-DT, ZFAND2B,
ZFAND3, ZFAND3-DT, ZFAND4, ZFAND5, ZFAND6, ZFAS1, ZFAT, ZFC3H1, ZFHX2, ZFHX3-AS1, ZFHX4, ZFP1, ZFP30, ZFP36, ZFP36L1, ZFP36L2, ZFP37, ZFP41, ZFP62, ZFP64, ZFP69B, ZFP90, ZFP91, ZFPL1, ZFPM1,
ZFR, ZFTA, ZFTRAF1, ZFX, ZFX-AS1, ZFYVE16, ZFYVE19, ZFYVE21, ZFYVE26, ZFYVE27, ZFYVE28, ZFYVE9, ZGPAT, ZHX1, ZHX1-C8orf76, ZHX2, ZHX3, ZIC2, ZIK1, ZKSCAN1, ZKSCAN2, ZKSCAN2-DT, ZKSCAN3, ZKSCAN4, ZKSCAN5,
ZKSCAN8, ZMAT1, ZMAT2, ZMAT3, ZMAT4, ZMAT5, ZMIZ1, ZMIZ1-AS1, ZMIZ2, ZMPSTE24, ZMYM1, ZMYM2, ZMYM3, ZMYM4, ZMYM5, ZMYM6, ZMYND10, ZMYND11, ZMYND12, ZMYND15, ZMYND19, ZNF100, ZNF101, ZNF106, ZNF107,
ZNF112, ZNF114, ZNF12, ZNF121, ZNF124, ZNF133, ZNF134, ZNF135, ZNF136, ZNF138, ZNF14, ZNF142, ZNF143, ZNF143-AS1, ZNF146, ZNF148, ZNF155, ZNF16, ZNF160, ZNF165, ZNF169, ZNF174, ZNF175, ZNF18, ZNF180,
ZNF181, ZNF182, ZNF184, ZNF185, ZNF189, ZNF19, ZNF195, ZNF2, ZNF200, ZNF202, ZNF205, ZNF207, ZNF211, ZNF212, ZNF213, ZNF213-AS1, ZNF214, ZNF217, ZNF219, ZNF22-AS1, ZNF221, ZNF222, ZNF223, ZNF224, ZNF225,
ZNF225-AS1, ZNF226, ZNF227, ZNF23, ZNF232, ZNF232-AS1, ZNF234, ZNF235, ZNF236, ZNF236-DT, ZNF239, ZNF24, ZNF248, ZNF25, ZNF25-DT, ZNF250, ZNF251, ZNF252P, ZNF252P-AS1, ZNF26, ZNF260, ZNF263, ZNF264, ZNF266, ZNF267,
ZNF268, ZNF271P, ZNF273, ZNF274, ZNF276, ZNF277, ZNF28, ZNF280D, ZNF281, ZNF282, ZNF283, ZNF286A, ZNF292, ZNF296, ZNF3, ZNF302, ZNF304, ZNF311, ZNF316, ZNF317, ZNF318, ZNF319, ZNF32, ZNF320, ZNF321P,
ZNF322, ZNF324, ZNF324B, ZNF326, ZNF329, ZNF333, ZNF334, ZNF335, ZNF337, ZNF337-AS1, ZNF33A, ZNF33B, ZNF34, ZNF341, ZNF341-AS1, ZNF343, ZNF346, ZNF35, ZNF350, ZNF354B, ZNF354C, ZNF362, ZNF367, ZNF37A, ZNF37BP,
ZNF383, ZNF384, ZNF385A, ZNF385B, ZNF391, ZNF394, ZNF395, ZNF396, ZNF397, ZNF398, ZNF407, ZNF407-AS1, ZNF408, ZNF41, ZNF410, ZNF414, ZNF416, ZNF417, ZNF419, ZNF420, ZNF425, ZNF426, ZNF426-DT, ZNF428, ZNF431,
ZNF433-AS1, ZNF436, ZNF436-AS1, ZNF438, ZNF440, ZNF441, ZNF444, ZNF445, ZNF446, ZNF449, ZNF45, ZNF451, ZNF460, ZNF460-AS1, ZNF461, ZNF462, ZNF467, ZNF468, ZNF473, ZNF48, ZNF483, ZNF484, ZNF487, ZNF488, ZNF490,
ZNF493, ZNF496, ZNF500, ZNF501, ZNF502, ZNF503, ZNF503-AS2, ZNF507, ZNF511, ZNF511-PRAP1, ZNF512, ZNF513, ZNF514, ZNF516, ZNF516-AS1, ZNF516-DT, ZNF517, ZNF518A, ZNF518B, ZNF519, ZNF524, ZNF525, ZNF526, ZNF527, ZNF530,
ZNF532, ZNF542P, ZNF543, ZNF544, ZNF546, ZNF547, ZNF550, ZNF551, ZNF552, ZNF554, ZNF555, ZNF557, ZNF558, ZNF561, ZNF561-AS1, ZNF562, ZNF564, ZNF565, ZNF566, ZNF566-AS1, ZNF567, ZNF56P, ZNF572, ZNF573, ZNF574,
ZNF576, ZNF579, ZNF580, ZNF581, ZNF582, ZNF582-DT, ZNF584, ZNF585A, ZNF585B, ZNF587, ZNF587B, ZNF592, ZNF593, ZNF593OS, ZNF594, ZNF594-DT, ZNF596, ZNF597, ZNF598, ZNF599, ZNF600, ZNF607, ZNF608, ZNF609, ZNF611,
ZNF613, ZNF614, ZNF615, ZNF616, ZNF618, ZNF619, ZNF620, ZNF621, ZNF622, ZNF623, ZNF624, ZNF627, ZNF628, ZNF629, ZNF638, ZNF639, ZNF641, ZNF644, ZNF646, ZNF649, ZNF652, ZNF652-AS1, ZNF653, ZNF654, ZNF655,
ZNF658, ZNF664, ZNF668, ZNF670, ZNF670-ZNF695, ZNF671, ZNF672, ZNF674, ZNF675, ZNF678, ZNF680, ZNF684, ZNF687, ZNF687-AS1, ZNF688, ZNF689, ZNF691, ZNF691-DT, ZNF692, ZNF692-DT, ZNF695, ZNF696, ZNF697, ZNF699, ZNF7,
ZNF70, ZNF700, ZNF701, ZNF702P, ZNF703, ZNF704, ZNF706, ZNF708, ZNF71, ZNF710, ZNF711, ZNF713, ZNF714, ZNF721, ZNF738, ZNF74, ZNF740, ZNF747, ZNF747-DT, ZNF749, ZNF75A, ZNF75D, ZNF76, ZNF761, ZNF764,
ZNF765, ZNF766, ZNF767P, ZNF768, ZNF77, ZNF770, ZNF771, ZNF775, ZNF776, ZNF778, ZNF778-DT, ZNF780A, ZNF780B, ZNF782, ZNF783, ZNF784, ZNF786, ZNF787, ZNF789, ZNF79, ZNF790, ZNF790-AS1, ZNF791, ZNF799, ZNF8,
ZNF8-DT, ZNF8-ERVK3-1, ZNF800, ZNF805, ZNF808, ZNF81, ZNF816, ZNF816-ZNF321P, ZNF818P, ZNF821, ZNF823, ZNF827, ZNF83, ZNF830, ZNF833P, ZNF836, ZNF837, ZNF839, ZNF84, ZNF84-DT, ZNF843, ZNF845, ZNF85, ZNF852, ZNF862,
ZNF875, ZNF888, ZNF91, ZNF92, ZNFX1, ZNG1B, ZNG1E, ZNHIT2, ZNHIT3, ZNHIT6, ZNRD2, ZNRF1, ZNRF2, ZNRF3, ZP3, ZPR1, ZRANB2, ZRANB2-DT, ZRANB3, ZRSR2, ZSCAN16, ZSCAN16-AS1, ZSCAN20, ZSCAN21, ZSCAN22,
ZSCAN23, ZSCAN25, ZSCAN26, ZSCAN29, ZSCAN30, ZSCAN31, ZSCAN32, ZSCAN5A, ZSCAN5A-AS1, ZSCAN9, ZSWIM1, ZSWIM3, ZSWIM4, ZSWIM5, ZSWIM6, ZSWIM7, ZSWIM9, ZW10, ZWILCH, ZWINT, ZXDC, ZYG11B, ZYX, ZZEF1, ZZZ3
